# TG(18:1(11Z)/22:0/18:4(6Z,9Z,12Z,15Z))

Organism: Homo sapiens
Source: Harmonizome dataset HMDB Metabolites of Enzymes
Set type: metabolite
Association: protein-metabolite associations by manual literature curation
Measurement: association by literature curation

Genes (34):
APOA1, APOA4, APOA5, APOB, APOC3, APOE, CD36, CEL, CES1, CETP, CPT1A, CPT1B, CPT2, DGAT1, DGAT2, LIPA, LIPC, LIPE, LIPF, LIPG, LPL, MGLL, MOGAT1, MOGAT2, MOGAT3,
MTTP, P4HB, PLB1, PNLIP, PNLIPRP1, PNLIPRP2, PNPLA3, PNPLA4, SLC27A1

Link: http://www.hmdb.ca/metabolites/HMDB49192
